ZNF837 (zinc finger protein 837)
Homo sapiens, ChEA3, Enrichr query co-occurrence library

Content: the 300 genes that most often appear with the factor in gene lists submitted for enrichment analysis

Co-occurring genes (292):
LRIG1, FANCA, FAAP20, GDF15, CCDC85B, BHLHE40, CIAO3, DNPH1, NCOA3, THOC6, TAF6L, TRIR, RNASEH2C, CDK2AP2, NOXA1, XRCC3, CHTF18, JUNB, LDHD, WDR74, ID1, CITED4, UBE2T, EDF1, SPHK2,
TPGS1, ZNF787, CDC42EP5, ZNHIT2, FZR1, ZNF497, FANCF, SMIM29, PAIP2B, EGR1, FANCG, ARMC5, KANK3, DDR2, FANCC, SLC33A2, PRR7, CLUH, TRAPPC9, DDOST, BRCA2, SETD1A, ANTKMT, RBCK1, RNASEH2A,
ZFPM1, ATOSB, MRPL41, RPS5, JPH3, HES4, ATP6V0E2, MRPS12, WRAP53, CROCC, FANCD2, ANKRD9, ZNF580, UNC93B1, MZF1, ABCB1, DRAP1, SWSAP1, PTPRA, RALY, DISP3, TRADD, FANCE, FAAP100, ATRIP,
POLR2E, REEP6, ZNF524, ZNF775, CDK5R2, MIB2, ZNF414, NEURL1, TRAIP, TELO2, RHBDD3, IER5L, SLC1A5, FANCI, YTHDF2, PNKP, KDM8, AURKB, COASY, PSMA7, CHEK2, SIX5, LMNTD2, SCAND1, PEX10,
FSCN1, TMEM160, TRAPPC6A, ALDH16A1, DAZAP1, TIAM1, MACROD1, ENKD1, HHAT, HOOK2, IRF7, CMTM8, GAMT, ZBED3, EXD3, LRWD1, MICALL2, ODAD3, SF3B5, HES6, ANAPC2, MEIS3P1, SLC25A45, SPIDR, ZNF628,
KLHL35, TBCD, GARS1, ZNF226, JUND, NUDC, MUS81, TEDC1, NCDN, RING1, POLR1B, TFPT, CPSF1, ALKBH7, DNA2, FOS, ABHD17A, SNX21, PKN1, SSBP4, HYAL1, USP9X, XRCC2, GNB1L, ZNF160,
COLEC11, MCM8, SMG5, EIF3K, EEF2, TONSL, METRN, CTDP1, TM7SF2, ZNF517, ZNF579, DNLZ, LRP3, JOSD2, DUSP5, FBXL15, CDC25B, PDE2A, NPAS1, CRACR2B, PCSK4, RAD51D, MEGF6, UFSP1, CNOT4,
NOP53, PWWP2B, WDR18, ADAT3, DPH1, PDLIM7, GPR137, SKA3, ZNF444, ZNF446, D2HGDH, DTL, CNOT3, ARGLU1, FANCB, RNASEH2B, HAGHL, ACAA1, CDKN1A, IRF2BP1, NDUFS7, PLEKHH3, RHPN1, TMEM134, EPRS1,
USP1, UROD, ACHE, PRMT2, CSTB, MYC, PUF60, ECI1, WDR90, SMDT1, SIVA1, RNF208, ZBTB45, CTU1, CNOT1, DDX56, EIF4A1, BRCA1, UBALD1, SCAF4, BTBD9, ZGRF1, FAAP24, CRADD, FADD,
EEF1A2, ASTN1, MCL1, MELTF, VWA5B1, HELQ, IDUA, ABHD8, FDXR, COMTD1, EML3, AUNIP, REX1BD, LRRC56, CNIH2, ISG15, RIBC1, KRT19, DCXR, HEXD, LATS2, ABCG1, SLC29A2, PTP4A3, TPRN,
EGFL7, SDC4, HSPB1, CNOT2, ID2, DIP2B, NELFE, EMSY, CCDC177, TCEA2, EIF4E3, FBXW9, CHRAC1, RBBP8, ZNF784, PPDPF, AKNA, CCDC61, SERTAD1, SLC67A1, WRN, RPS15, AMH, ZNF219, ZNF574,
CCDC57, ELL, RPRD1B, ZBTB17, CDKN3, CLEC11A, FBXL19, SPATA2L, RAD50, CHRNB1, RAD51C, PIK3R1, PLEC, CRACD, RNF126, IGFBP2, TSC1
